Organism: Homo sapiens
Source: RegNetwork

Targets (15):
SRPK1 YWHAB PCBP2 EXOSC6 YWHAQ HNRNPK RBM7 SREK1 SCAF11 CHD1 NXF1 YWHAG GEMIN2 PCBP1 RBMY1A1

Regulator: SRSF3 (serine and arginine rich splicing factor 3)
